# developmental and epileptic encephalopathy 102

Organism: Homo sapiens
Source: GenCC gene-disease validity submissions

Genes (1):
- SLC38A3 (solute carrier family 38 member 3): moderate (autosomal recessive, Ambry Genetics); strong (autosomal recessive, Labcorp Genetics (formerly Invitae)) PMID:34605855; strong (autosomal recessive, PanelApp Australia) PMID:34605855; strong (autosomal recessive, G2P) PMID:34605855 PMID:36539921

Identifier: MONDO:0030881
